TFDP3 (transcription factor Dp family member 3)
Homo sapiens, ChEA3, Enrichr query co-occurrence library

Content: the 300 genes that most often appear with the factor in gene lists submitted for enrichment analysis

Co-occurring genes (299):
HOOK2, SLITRK2, HHAT, CDH19, PMEL, CXCL10, DPYSL2, SLC6A2, NCOA3, BHLHE40, SAGE1, MAGEC2, ZIC3, CPAMD8, S100G, MAGEA6, PXDN, IL6, EGR1, RGS18, NR5A1, AURKB, BTF3P11, CXCL8, SOX1,
CFAP47, LOXL2, TRPM2, LRIG1, PLPPR3, SERPINB8, CHD6, MAGEA1, UBA2, KCTD11, PAEP, CD200R1, C1QTNF1, FOS, CPA4, DLEC1, AKR1B1, GPC4, GPC3, IL7R, MELTF, FGFR1, LGALS12, UGT2B4, MAGEC1,
MRTFA, TINAGL1, PTP4A3, FBF1, FZD9, MAGEA4, LUZP4, CCL2, ARHGAP42, CCNE2, IL1RAPL2, SLURP1, LCOR, TENM1, HYAL1, DMD, MBNL3, SIM1, TENM2, PTH2R, POU3F2, CD36, ZFHX3, RORA, FOXA1,
DDX53, DHX15, TEX14, PCSK1, CDH12, EYA2, LPAR1, CACNA1A, MMP25, KCNH4, SOX3, FMR1NB, GABRQ, IL13RA2, BARX1, NEURL1, MAGEA11, SERPINB2, ATF3, KYNU, KCNMB3, SOX2, DMTF1, GRID2, PGR,
AGTR2, MAGEA8, TBX4, EGLN3, FEZF2, RPA4, DDR2, NPPC, ALX4, FABP5P1, SEMA3A, FGF13, NR0B1, CDK1, ASIC2, CELSR1, CPOX, POU1F1, COLEC12, MBL2, ZNF157, ANKRD30A, DUSP29, ATP8B4, CDCA7,
CPNE1, S100A8, LHFPL3, IRF8, TEX11, TSC22D3, OSER1, LGALSL, DKK1, MME, KCNH1, COLEC11, MAFB, OASL, XYLT1, TFDP1, HMGB2, MYT1L, HDAC9, SLC26A3, RARB, OLFM4, RUNX1, NRXN1, FMO4,
LRP1B, GATA3, LHX8, VSIG2, NR4A3, TKTL1, RNF128, MAGEB2, KCNJ16, SPANXB1, CXCR4, PTPRC, USH2A, POU3F3, SCG2, CA2, GALNTL6, PEG10, ATOH1, LRRTM4, PKN1, SALL1, IMPG1, FOXB1, AFF2,
SMARCA1, EFNB1, PNMA5, CITED1, MYB, EGFR, SGCG, MYC, TP63, EYA1, TNP1, MAB21L2, CHEK2, MAF, ETS1, GRIA3, USP26, MAGEA3, TSPAN8, MEOX1, SNTG2, BDKRB1, PDZRN4, MYBL2, CCN2,
MEIS2, FABP4, LEF1, TRAF3, DHX8, DLGAP2, TLL1, GABRA3, SLC16A2, DCX, AMOT, CSTB, GNPDA1, NANOS2, FADS1, SOX11, FOXQ1, CDH18, NCALD, PCP4, PRDM9, LGI1, CD1D, PTPRN2, SGK3,
HTR2B, NPHS2, PLCB4, IL1B, PSMA7, FSTL5, SHOX2, ABCA1, MOCOS, SEMA3D, CHRNA9, TAC1, NRP1, CES1, HSD17B2, CLSTN2, FLI1, HS6ST2, ARHGEF7, PRDM1, EGR2, TOP2A, RNF17, EGR3, CSMD3,
ZBTB20, DAZL, PMAIP1, MXI1, TCIM, ZNF185, SCGB2A2, NPAS2, NR4A2, EHF, PDHA2, TYRP1, TOX3, PCDHB16, SMPX, XK, PNMA3, ESR1, TCF21, IGF1, BCL11B, MYCN, GTPBP4, NR2F1, CADPS,
DACH1, DCSTAMP, SOAT2, SLC14A2, PRKACG, MAGEA12, INHBB, B3GALT1, PITX2, RELN, NR2F2, POU4F2, CHST7, PLAC1, TBL1X, POLA1, TRPC5, HTR2C, GPR50, PRRG3, GRPR, TRDN, DCN, PHACTR1
